Organism: Homo sapiens
Source: miEAA, NPInter mature

microRNAs (1):
hsa-miR-106a-3p

microRNA set: RP11-276H7.3
